Compound: Borussertib
Species: Homo sapiens
Database: Probes & Drugs

Targets (7):
- ADRA1A (adrenoceptor alpha 1A): biochemical pActivity 5.58
- ADRA1B (adrenoceptor alpha 1B): biochemical pActivity 5.37
- AKT1 (AKT serine/threonine kinase 1): inhibitor; covalent; biochemical pActivity 9.1; cellular pActivity 8.41
- AKT2 (AKT serine/threonine kinase 2): inhibitor; biochemical pActivity 7.23; cellular pActivity 7.38
- AKT3 (AKT serine/threonine kinase 3): biochemical pActivity 6.86
- HRH2 (histamine receptor H2): biochemical pActivity 6.06
- SLC6A3 (solute carrier family 6 member 3): biochemical pActivity 5.44
